Compounds and their targets, DrugCentral
Organism: Influenza A virus (strain A/Wilson-Smith/1933 H1N1)

oseltamivir: Neuraminidase (P03470; pIC50 6.32; enzyme)
peramivir: Neuraminidase (P03470; pIC50 9.4; enzyme)
zanamivir: Neuraminidase (P03470; pIC50 8.54; enzyme)
